Organism: Homo sapiens
Source: miEAA, miRPathDB GO Biological process mature

microRNAs (5):
- hsa-miR-145-5p
- hsa-miR-18a-5p
- hsa-miR-200c-3p
- hsa-miR-499a-3p
- hsa-miR-9-5p

microRNA set: regulation of cardiac muscle hypertrophy in response to stress
